Organism: Mus musculus
Source: miEAA, miRBase Seed family mature

microRNAs (1):
- mmu-miR-874-3p

microRNA set: UGCCCUG
